spleen development (GO:0048536)
Homo sapiens, miEAA, GO Annotations indirect mature

microRNAs (134):
hsa-let-7a-2-3p, hsa-let-7c-3p, hsa-let-7g-3p, hsa-miR-1-3p, hsa-miR-103a-3p, hsa-miR-122-5p, hsa-miR-1234-3p, hsa-miR-128-3p, hsa-miR-129-5p, hsa-miR-1297, hsa-miR-130a-5p, hsa-miR-1323, hsa-miR-145-5p, hsa-miR-146a-5p, hsa-miR-149-5p, hsa-miR-152-3p, hsa-miR-153-5p, hsa-miR-1538, hsa-miR-155-5p, hsa-miR-15b-5p, hsa-miR-181a-5p, hsa-miR-181b-5p, hsa-miR-181c-5p, hsa-miR-181d-5p, hsa-miR-182-5p,
hsa-miR-1908-5p, hsa-miR-21-5p, hsa-miR-218-5p, hsa-miR-23a-3p, hsa-miR-23b-3p, hsa-miR-23c, hsa-miR-24-3p, hsa-miR-2467-3p, hsa-miR-26a-5p, hsa-miR-26b-5p, hsa-miR-302a-3p, hsa-miR-302b-3p, hsa-miR-302c-3p, hsa-miR-302d-3p, hsa-miR-302e, hsa-miR-3064-5p, hsa-miR-3121-3p, hsa-miR-3148, hsa-miR-324-5p, hsa-miR-335-5p, hsa-miR-338-3p, hsa-miR-3622b-5p, hsa-miR-3652, hsa-miR-369-3p, hsa-miR-3691-3p,
hsa-miR-372-3p, hsa-miR-373-3p, hsa-miR-374a-5p, hsa-miR-374b-5p, hsa-miR-377-3p, hsa-miR-4262, hsa-miR-4284, hsa-miR-4430, hsa-miR-4465, hsa-miR-4470, hsa-miR-4493, hsa-miR-4505, hsa-miR-4517, hsa-miR-4635, hsa-miR-4721, hsa-miR-4742-3p, hsa-miR-4745-3p, hsa-miR-4747-3p, hsa-miR-4747-5p, hsa-miR-4796-3p, hsa-miR-489-3p, hsa-miR-492, hsa-miR-493-3p, hsa-miR-493-5p, hsa-miR-494-3p,
hsa-miR-5088-5p, hsa-miR-512-3p, hsa-miR-515-5p, hsa-miR-5195-3p, hsa-miR-5196-5p, hsa-miR-519d-5p, hsa-miR-519e-5p, hsa-miR-520a-3p, hsa-miR-520b-3p, hsa-miR-520c-3p, hsa-miR-520d-3p, hsa-miR-520e-3p, hsa-miR-526b-5p, hsa-miR-548aa, hsa-miR-548ae-3p, hsa-miR-548ah-3p, hsa-miR-548aj-3p, hsa-miR-548am-3p, hsa-miR-548ap-3p, hsa-miR-548aq-3p, hsa-miR-548as-3p, hsa-miR-548at-3p, hsa-miR-548ay-3p, hsa-miR-548az-5p, hsa-miR-548j-3p,
hsa-miR-548o-3p, hsa-miR-548t-3p, hsa-miR-548t-5p, hsa-miR-548x-3p, hsa-miR-555, hsa-miR-5580-5p, hsa-miR-5583-3p, hsa-miR-5692b, hsa-miR-5692c, hsa-miR-5695, hsa-miR-5697, hsa-miR-578, hsa-miR-5787, hsa-miR-590-3p, hsa-miR-6126, hsa-miR-615-3p, hsa-miR-649, hsa-miR-6504-5p, hsa-miR-663a, hsa-miR-6722-5p, hsa-miR-6731-3p, hsa-miR-6735-3p, hsa-miR-6787-5p, hsa-miR-6819-3p, hsa-miR-6820-5p,
hsa-miR-6842-3p, hsa-miR-6864-5p, hsa-miR-6877-3p, hsa-miR-6881-5p, hsa-miR-6882-5p, hsa-miR-7-5p, hsa-miR-7107-5p, hsa-miR-885-3p, hsa-miR-93-5p
